Organism: Homo sapiens
Source: Enrichr library PFOCR Pathways 2023
Set type: genes read from a pathway figure of a published paper
Resource: https://pfocr.wikipathways.org/

Genes (16):
- ARF1 (ARF GTPase 1)
- AVP (arginine vasopressin)
- EGF (epidermal growth factor)
- FYN (FYN proto-oncogene, Src family tyrosine kinase)
- GAB2 (GRB2 associated binding protein 2)
- GRB2 (growth factor receptor bound protein 2)
- INS (insulin)
- INS2
- LPA (lipoprotein(a))
- LPP (LIM domain containing preferred translocation partner in lipoma)
- MTOR (mechanistic target of rapamycin kinase)
- RALGDS (ral guanine nucleotide dissociation stimulator)
- RHEB (Ras homolog, mTORC1 binding)
- SYK (spleen associated tyrosine kinase)
- TSC1 (TSC complex subunit 1)
- TSC2 (TSC complex subunit 2)

Gene set: PMC6166072 F8
Study: PMC6166072
